QL.pp
Caenorhabditis elegans, Alliance of Genome Resources curated wild-type expression

post-embryonic cell of pedigree QL.pp

Identifier: WBbt:0007278
Parent terms: is a apoptotic cell; is a post-embryonic cell

Genes expressed here (7):
- toe-2 (Target of ERK kinase mpk-1): (Nematoda Life Stage, in situ reporter) PMID:24961802
- egl-46 (Transcription factor egl-46): (Nematoda Life Stage, in situ reporter) PMID:11274062
- pig-1 (Maternal embryonic leucine zipper kinase): (Nematoda Life Stage, in situ reporter) PMID:16774992
- cam-1 (Tyrosine-protein kinase receptor cam-1): (Nematoda Life Stage, in situ reporter) PMID:10476968
- mab-5 (Homeobox protein mab-5): (Nematoda Life Stage, in situ reporter) PMID:1346230
- unc-40 (Netrin receptor unc-40): (Nematoda Life Stage, in situ reporter) PMID:8861903
- mig-2 (Ras-related C3 botulinum toxin substrate 1;Signal recognition particle protein): (Nematoda Life Stage, in situ reporter) PMID:9298900
